Organism: Homo sapiens
Source: HGNC gene groups

Members (3):
- PYGB
- PYGL
- PYGM

Gene group: Glycogen phosphorylases (PYG)
Glycogen phosphorylase is one of the phosphorylase enzymes ( EC 2.4.1.1 ). Glycogen phosphorylase catalyzes the rate-limiting step in glycogenolysis in animals by releasing glucose-1-phosphate from the terminal alpha-1,4-glycosidic bond. Glycogen phosphorylase is also studied as a model protein regulated by both reversible phosphorylation and allosteric effects.
Identifier: HGNC group 437
Parent terms: subgroup of Glycosyltransferases
